Organism: Homo sapiens
Source: Harmonizome dataset GO Biological Process Annotations
Set type: biological process
Association: gene-biological process associations from curated gene annotations
Measurement: association by literature curation

Genes (7):
- IL9 (interleukin 9)
- IL33 (interleukin 33)
- IL33R (interleukin 33 receptor)
- GATA3 (GATA binding protein 3)
- RARA (retinoic acid receptor alpha)
- PRKCZ (protein kinase C zeta)
- PDE4D (phosphodiesterase 4D)

Gene set: positive regulation of interleukin-5 production
Any process that activates or increases the frequency, rate, or extent of interleukin-5 production. (Gene Ontology, GO_0032754)
Link: http://amigo.geneontology.org/amigo/term/GO:0032754
